Organism: Caenorhabditis elegans
Source: Gene Ontology annotations
Aspect: biological process
Evidence codes: IMP mutant phenotype

Genes annotated directly (2):
- pdf-1 (Pigment dispersing factor homolog pdf-1): involved in, IMP PMID:26113231
- pdf-2 (Pigment dispersing factor homolog pdf-2): involved in, IMP PMID:26113231

GO term: locomotor rhythm
The rhythm of the locomotor activity of an organism during its 24 hour activity cycle.
Identifier: GO:0045475
Parent terms: is a locomotory behavior; is a circadian behavior
